# yohimbine

Organism: Homo sapiens
Source: Harmonizome dataset Guide to Pharmacology Chemical Ligands of Receptors
Set type: ligand (chemical)
Association: receptor-ligand (chemical) associations by expert curation
Measurement: association by literature curation

An indole alkaloid with alpha2-adrenoceptor antagonist activity. It is produced by Corynanthe johimbe and Rauwolfia serpentina. (Chemical Entities of Biological Interest Ontology, CHEBI_10093)

Genes (11):
ADRA2A, ADRA2B, ADRA2C, HTR1A, HTR1B, HTR1D, HTR1E, HTR1F, HTR2B, HTR5A, HTR7

Link: http://www.guidetopharmacology.org/GRAC/LigandDisplayForward?ligandId=102
